GO term: positive regulation of lipid catabolic process
Species: Bos taurus
Database: Gene Ontology annotations
Description: Any process that activates or increases the frequency, rate or extent of the chemical reactions and pathways resulting in the breakdown of lipids.
Identifier: GO:0050996
Synonyms: positive regulation of lipid breakdown; positive regulation of lipid catabolism; positive regulation of lipid degradation; up regulation of lipid catabolic process; up-regulation of lipid catabolic process; upregulation of lipid catabolic process
Parent terms: is a positive regulation of catabolic process; is a positive regulation of lipid metabolic process; is a regulation of lipid catabolic process
Regulates: positively regulates lipid catabolic process
Child terms with annotated genes: positive regulation of triglyceride catabolic process (7); positive regulation of fatty acid beta-oxidation (6); positive regulation of phospholipid catabolic process (2); positive regulation of glucosylceramide catabolic process (1)
Aspect: biological process
Evidence codes: IDA direct assay; IEA electronic annotation; IMP mutant phenotype; ISS sequence or structural similarity

Genes annotated directly (7):
- RETN (resistin): involved in, IMP PMID:24675707
- ADRB3 (adrenoceptor beta 3): involved in, ISS
- APOA2 (apolipoprotein A2): involved in, IEA
- SCT (secretin): involved in, IEA; ISS
- APOA5 (apolipoprotein A5): involved in, IEA
- ABHD5 (abhydrolase domain containing 5, lysophosphatidic acid acyltransferase): involved in, IEA
- GH1 (growth hormone 1): involved in, IDA (happens during lactation) PMID:2185644

Further genes annotated to more specific terms (13):
PLIN5, PRKCD, IRS1, APOC2, MTLN, TWIST1, ENPP7, PRKACA, PNPLA2, APOA4, DAGLB, IRS2, ABCD2
